Organism: Mus musculus
Source: Rat Genome Database disease ontology annotations
Evidence codes: IAGP association of genotype and phenotype; IEP expression pattern; ISO sequence orthology

Genes annotated directly (3):
- Gdf5 (growth differentiation factor 5): ISO PMID:20683927
- Ihh (Indian hedgehog): IAGP from MouseDO; ISO from CTD; ISO from OMIM; 9 more
- Shh (sonic hedgehog signaling molecule): IEP PMID:15841179

Further genes annotated to more specific terms (1):
- Bmpr1b

Disease: brachydactyly type A1
A brachydactyly characterized by rudimentary or fused middle phalanges of all the digits and shortened proximal phalanges of the thumbs and big toes.
Identifier: DOID:0110964
Synonyms: BDA1; Farabee-Type Brachydactyly; SHORT STATURE WITH NONSPECIFIC SKELETAL ABNORMALITIES 2; SNSK2
Parent terms: is a brachydactyly; is a autosomal dominant disease; is a Short stature with nonspecific skeletal abnormalities
Child terms with annotated genes: brachydactyly type A1C (1); brachydactyly type A1D (1)
